SLBP (Homo sapiens): relations recorded in MSigDB transcription factor motif sets

SLBP has its expression controlled by E2F1; SP1; TFDP1.